# positive regulation of endothelial cell chemotaxis

Organism: Homo sapiens
Source: Harmonizome dataset GO Biological Process Annotations
Set type: biological process
Association: gene-biological process associations from curated gene annotations
Measurement: association by literature curation

Any process that activates or increases the frequency, rate or extent of endothelial cell chemotaxis. (Gene Ontology, GO_2001028)

Genes (9):
- HSPB1 (heat shock protein family B (small) member 1)
- MET (MET proto-oncogene, receptor tyrosine kinase)
- PRKD1 (protein kinase D1)
- PRKD2 (protein kinase D2)
- SEMA5A (semaphorin 5A)
- VEGFA (vascular endothelial growth factor A)
- FGF18 (fibroblast growth factor 18)
- FGF2 (fibroblast growth factor 2)
- FGF16 (fibroblast growth factor 16)

Link: http://amigo.geneontology.org/amigo/term/GO:2001028
